# cysteine-type endopeptidase inhibitor activity

Organism: Arabidopsis thaliana
Source: Gene Ontology annotations
Aspect: molecular function
Evidence codes: IBA biological aspect of ancestor; IDA direct assay; IEA electronic annotation

Binds to and stops, prevents or reduces the activity of a cysteine-type endopeptidase.

Genes annotated directly (7):
- AT1G72290 (Kunitz family trypsin and protease inhibitor protein): enables, IDA PMID:27625656; IBA
- AT5G05110 (Cystatin/monellin family protein): enables, IEA; IBA
- CYS1 (cystatin-1): enables, IEA; IBA
- CYSA (cystatin A): enables, IDA PMID:18523728; IEA; IBA
- CYSB (cystatin B): enables, IDA PMID:18523728; IEA; IBA
- RING (SBP (S-ribonuclease binding protein) family protein): enables, IDA PMID:21926169
- SERPIN1 (Serine protease inhibitor (SERPIN) family protein): enables, IDA PMID:17028019

Genes annotated directly: enables, IEA (6):
- AT1G03710 (Cystatin/monellin superfamily protein)
- AT2G37435 (Cystatin/monellin superfamily protein)
- AT4G16500 (Cystatin/monellin superfamily protein)
- AT5G05040 (Cystatin/monellin superfamily protein)
- AT5G47550 (Cystatin/monellin superfamily protein)
- CYS2 (PHYTOCYSTATIN 2)

Identifier: GO:0004869
Parent terms: is a endopeptidase inhibitor activity
